# mitotic spindle polar microtubule

Organism: Nakaseomyces glabratus CBS 138
Source: Gene Ontology annotations
Aspect: cellular component
Evidence codes: IEA electronic annotation

Any of the mitotic spindle microtubules that come from each pole and overlap at the spindle midzone.

Genes annotated directly (1):
- KAR3 (Kar3p): located in, IEA

Identifier: GO:1990537
Parent terms: is a polar microtubule; is a mitotic spindle microtubule
